inositol phosphate biosynthetic process (GO:0032958)
Mus musculus, miEAA, GO Annotations indirect mature

microRNAs (8):
- mmu-miR-16-5p
- mmu-miR-1264-3p
- mmu-miR-340-5p
- mmu-miR-541-5p
- mmu-miR-149-5p
- mmu-miR-15a-5p
- mmu-miR-425-5p
- mmu-miR-181a-5p
